Phenotype: Proximal upper limb muscle weakness
Species: Homo sapiens
Database: Human Phenotype Ontology gene annotations
Description: A lack of strength of the proximal muscles of the arms.
Identifier: HP:0008997
Synonyms: Proximal muscle weakness in upper limbs
Parent terms: is a Abnormality of the musculature of the upper limbs; is a Upper limb muscle weakness; is a Proximal muscle weakness
Child terms with annotated genes: Triceps weakness (6)

Genes with this phenotype in their diseases (51):
- ABCD3 (ATP binding cassette subfamily D member 3): (OMIM:621446, 5/20); Oculopharyngodistal myopathy (ORPHA:98897, very rare)
- ANO5 (anoctamin 5): Distal anoctaminopathy (ORPHA:399096, occasional); Anoctamin-5-related limb-girdle muscular dystrophy R12 (ORPHA:206549, frequent)
- ANXA11 (annexin A11): inclusion body myopathy and brain white matter abnormalities (OMIM:619733, 11/11)
- BIN1 (bridging integrator 1): Autosomal dominant centronuclear myopathy (ORPHA:169189, frequent)
- CHCHD10 (coiled-coil-helix-coiled-coil-helix domain containing 10): Autosomal dominant mitochondrial myopathy with exercise intolerance (ORPHA:457050, occasional); Lower motor neuron syndrome with late-adult onset (ORPHA:276435, occasional)
- CPOX (coproporphyrinogen oxidase): Hereditary coproporphyria (ORPHA:79273, frequent)
- CRPPA (CDP-L-ribitol pyrophosphorylase A): ISPD-related limb-girdle muscular dystrophy R20 (ORPHA:352479, frequent)
- DNM2 (dynamin 2): Autosomal dominant centronuclear myopathy (ORPHA:169189, frequent); autosomal dominant centronuclear myopathy (OMIM:160150, 1/1)
- DYSF (dysferlin): Dysferlin-related limb-girdle muscular dystrophy R2 (ORPHA:268, occasional)
- EMD (emerin): X-linked Emery-Dreifuss muscular dystrophy (ORPHA:98863, frequent)
- FHL1 (four and a half LIM domains 1): X-linked Emery-Dreifuss muscular dystrophy (ORPHA:98863, frequent)
- GDAP1 (ganglioside induced differentiation associated protein 1): Charcot-Marie-Tooth disease, axonal, with vocal cord paresis, autosomal recessive (OMIM:607706, 9/9); Autosomal recessive Charcot-Marie-Tooth disease with hoarseness (ORPHA:101097, very frequent)
- GIPC1 (GIPC PDZ domain containing family member 1): Oculopharyngodistal myopathy (ORPHA:98897, very rare)
- GMPPB (GDP-mannose pyrophosphorylase B): GMPPB-related limb-girdle muscular dystrophy R19 (ORPHA:363623, occasional)
- HMBS (hydroxymethylbilane synthase): Acute intermittent porphyria (ORPHA:79276, occasional)
- HMGCR (3-hydroxy-3-methylglutaryl-CoA reductase): muscular dystrophy, limb-girdle, autosomal recessive 28 (OMIM:620375, 4/6)
- HSPB8 (heat shock protein family B (small) member 8): myopathy, myofibrillar, 13, with rimmed vacuoles (OMIM:621078, 6/6)
- JAG2 (jagged canonical Notch ligand 2): muscular dystrophy, limb-girdle, autosomal recessive 27 (OMIM:619566, 23/23)
- JPH1 (junctophilin 1): congenital myopathy 25 (OMIM:620964, 4/4)
- KY (kyphoscoliosis peptidase): Kyphoscoliosis-lateral tongue atrophy-hereditary spastic paraplegia syndrome (ORPHA:496689, frequent)
- LAMA2 (laminin subunit alpha 2): muscular dystrophy, limb-girdle, autosomal recessive 23 (OMIM:618138, 1/1)
- LDB3 (LIM domain binding 3): Late-onset distal myopathy, Markesbery-Griggs type (ORPHA:98912, very rare)
- LIPE (lipase E, hormone sensitive type): LIPE-related familial partial lipodystrophy (ORPHA:435660, frequent)
- LMNA (lamin A/C): Emery-Dreifuss muscular dystrophy 2, autosomal dominant (OMIM:181350, 35/41); Autosomal recessive Emery-Dreifuss muscular dystrophy (ORPHA:98855, frequent); Autosomal dominant Emery-Dreifuss muscular dystrophy (ORPHA:98853, frequent)
- LPIN1 (lipin 1): Genetic recurrent myoglobinuria (ORPHA:99845, occasional)
- LRP12 (LDL receptor related protein 12): Oculopharyngodistal myopathy (ORPHA:98897, very rare)
- MORC2 (MORC family CW-type zinc finger 2): Autosomal dominant Charcot-Marie-Tooth disease type 2Z (ORPHA:466768, occasional)
- MT-CO1 (mitochondrially encoded cytochrome c oxidase I): Genetic recurrent myoglobinuria (ORPHA:99845, occasional)
- MT-CO3 (mitochondrially encoded cytochrome c oxidase III): Genetic recurrent myoglobinuria (ORPHA:99845, occasional)
- MTMR14 (myotubularin related protein 14): Autosomal dominant centronuclear myopathy (ORPHA:169189, frequent); autosomal dominant centronuclear myopathy (OMIM:160150, 1/1)
- MUSK (muscle associated receptor tyrosine kinase): congenital myasthenic syndrome 9 (OMIM:616325, 3/8)
- MYF6 (myogenic factor 6): Autosomal dominant centronuclear myopathy (ORPHA:169189, frequent)
- NEFL (neurofilament light chain): Charcot-Marie-Tooth disease type 1F (ORPHA:101085, occasional)
- NOTCH2NLC (notch 2 N-terminal like C): Oculopharyngodistal myopathy (ORPHA:98897, very rare)
- NUTM2B-AS1 (NUTM2B antisense RNA 1): Oculopharyngodistal myopathy (ORPHA:98897, very rare)
- OBSCN (obscurin, cytoskeletal calmodulin and titin-interacting RhoGEF): Genetic recurrent myoglobinuria (ORPHA:99845, occasional)
- PPOX (protoporphyrinogen oxidase): Variegate porphyria (ORPHA:79473, frequent)
- RILPL1 (Rab interacting lysosomal protein like 1): Oculopharyngodistal myopathy (ORPHA:98897, very rare)
- RYR1 (ryanodine receptor 1): Autosomal dominant centronuclear myopathy (ORPHA:169189, frequent)
- SBF2 (SET binding factor 2): Charcot-Marie-Tooth disease type 4B2 (ORPHA:99956, occasional)
- SLC12A6 (solute carrier family 12 member 6): Charcot-Marie-Tooth disease, axonal, IIa 2II (OMIM:620068, 2/3)
- SMPX (small muscle protein X-linked): myopathy, distal, 7, adult-onset, X-linked (OMIM:301075, 6/10)
- SNUPN (snurportin 1): muscular dystrophy, limb-girdle, autosomal recessive 29 (OMIM:620793, 23/23)
- SYNE1 (spectrin repeat containing nuclear envelope protein 1): Autosomal dominant Emery-Dreifuss muscular dystrophy (ORPHA:98853, frequent)
- SYNE2 (spectrin repeat containing nuclear envelope protein 2): Autosomal dominant Emery-Dreifuss muscular dystrophy (ORPHA:98853, frequent)
- TCAP (titin-cap): autosomal recessive limb-girdle muscular dystrophy type 2G (OMIM:601954)
- TMEM43 (transmembrane protein 43): Autosomal dominant Emery-Dreifuss muscular dystrophy (ORPHA:98853, frequent)
- TRPV4 (transient receptor potential cation channel subfamily V member 4): Charcot-Marie-Tooth disease axonal type 2C (OMIM:606071, 16/42)
- TUBA4A (tubulin alpha 4a): congenital myopathy 26 (OMIM:621225, 2/2)
- VCP (valosin containing protein): Autosomal dominant Charcot-Marie-Tooth disease type 2Y (ORPHA:435387, occasional); frontotemporal dementia and/or amyotrophic lateral sclerosis 6 (OMIM:613954)
- VWA1 (von Willebrand factor A domain containing 1): neuronopathy, distal hereditary motor, autosomal recessive 7 (OMIM:619216, 10/17)

Genes in whose patients this phenotype was looked for and not seen (4):
- VCP : Charcot-Marie-Tooth disease type 2Y (OMIM:616687, 0/5)
- COQ7 (coenzyme Q7, hydroxylase): autosomal recessive distal hereditary motor neuronopathy 9 (OMIM:620402, 0/6)
- SPG11 (SPG11 vesicle trafficking associated, spatacsin): Charcot-Marie-Tooth disease axonal type 2X (OMIM:616668, 0/29)
- BAG3 (BAG cochaperone 3): Charcot-Marie-Tooth disease axonal type 2JJ (OMIM:621095, 0/5); autosomal dominant distal hereditary motor neuronopathy 15 (OMIM:621094, 0/8)

Further genes annotated to more specific terms (5):
ADSS1, FBXO38, JAG1, MFN2, POMT1
